Organism: Homo sapiens
Source: miEAA, MNDR precursor

microRNAs (9):
hsa-mir-200b, hsa-let-7c, hsa-mir-429, hsa-let-7b, hsa-mir-182, hsa-mir-183, hsa-mir-141, hsa-mir-96, hsa-mir-200a

microRNA set: Ehrlich tumor carcinoma
